Adenosine
Homo sapiens, Harmonizome dataset HMDB Metabolites of Enzymes

A ribonucleoside composed of a molecule of adenine attached to a ribofuranose moiety via a beta-N(9)-glycosidic bond. (Chemical Entities of Biological Interest Ontology, CHEBI_16335)

Link: http://www.hmdb.ca/metabolites/HMDB00050
Set type: metabolite
Association: protein-metabolite associations by manual literature curation
Measurement: association by literature curation

Genes (21):
ADA, ADORA3, ADORA2A, AHCY, NT5C2, AHCYL2, ADA2, NT5C3A, SLC35B2, ADORA2B, NT5M, PNP, NT5C1A, DCK, NT5E, NT5C, NT5C1B, AHCYL1, ADK, SLC35B3, ADORA1
